ATP5F1B (Homo sapiens): relations recorded in MSigDB transcription factor motif sets

ATP5F1B has its expression controlled by DBP; ESRRA [PMID 12745923, 16890199]; MYOD1; MYOG; PAX4; SF1.